Organism: Homo sapiens
Source: Enrichr library BioPlex 2017
Set type: proteins that physically interact with the named protein or belong to its complex
Resource: http://bioplex.hms.harvard.edu/

Genes (20):
- AIRE (autoimmune regulator)
- CCDC51 (coiled-coil domain containing 51)
- ASCC1 (activating signal cointegrator 1 complex subunit 1)
- POC5 (POC5 centriolar protein)
- TCTN3 (tectonic family member 3)
- FTH1 (ferritin heavy chain 1)
- B3GALNT1 (beta-1,3-N-acetylgalactosaminyltransferase 1 (Globoside blood group))
- ZSCAN12 (zinc finger and SCAN domain containing 12)
- ZIC1 (Zic family zinc finger 1)
- TBC1D22B (TBC1 domain family member 22B)
- NPPA (natriuretic peptide A)
- RAB9B (RAB9B, member RAS oncogene family)
- PLK2 (polo like kinase 2)
- GMCL1 (germ cell-less 1, spermatogenesis associated)
- CD22 (CD22 molecule)
- CFAP298 (cilia and flagella associated protein 298)
- CDK15 (cyclin dependent kinase 15)
- UBAC2 (UBA domain containing 2)
- PDPK1 (3-phosphoinositide dependent protein kinase 1)
- SLCO6A1 (solute carrier organic anion transporter family member 6A1)

Set: CPA4
